Organism: Homo sapiens
Source: DSigDB
Evidence: text mining of abstracts

Genes named with it (3):
- IL6 (interleukin 6): PMID 24037056, 21199478, 21112371, 23930935, 22960706
- SLC7A1 (solute carrier family 7 member 1): PMID 24553812, 21112371, 22294316, 23719927, 24008795, 20854872
- TFPT (TCF3 fusion partner): PMID 24779876, 24779881, 22749975, 22921581, 22579994, 23605238

Compound: Insariotoxin
